Organism: Homo sapiens
Source: Harmonizome dataset GeneRIF Biological Term Annotations
Set type: biological term
Association: gene-biological term associations from literature-supported statements describing functions of genes
Measurement: association by literature curation

Genes (26):
APOE, CD63, CDC42, CDH2, CDHR2, CDHR5, CDK5RAP2, CENPE, CLASP1, CLASP2, CSK, DCTN1, DIAPH3, FMNL2, MAPRE1, MAPRE2, MYH9, MYO3A, MYO5A, NDEL1, PARP1, PTPN6, RAB25, RHOG, SYT7,
TNFRSF1A

Set: tips
